Organism: Homo sapiens
Source: DisGeNET, curated associations
Class: Neoplastic Process

Associated genes (50):
- PTCH1 (patched 1): score 0.90; CGI, CTD; 3 papers
- CTNNB1 (catenin beta 1): score 0.80; CGI, CTD, UNIPROT; 2 papers
- SUFU (SUFU negative regulator of hedgehog signaling): score 0.80; CGI, CLINGEN, CTD, GENOMICS_ENGLAND; 10 papers
- APC (APC regulator of Wnt signaling pathway): score 0.70; CTD, UNIPROT; 2 papers
- SMO (smoothened, frizzled class receptor): score 0.69; CGI; 0 papers
- BRCA2 (BRCA2 DNA repair associated): score 0.63; CTD, GENOMICS_ENGLAND; 3 papers
- NBN (nibrin): score 0.62; CGI, GENOMICS_ENGLAND; 1 papers
- PTCH2 (patched 2): score 0.61; CTD, GENOMICS_ENGLAND; 0 papers
- ATM (ATM serine/threonine kinase): score 0.51; CGI, GENOMICS_ENGLAND; 1 papers
- MYCN (MYCN proto-oncogene, bHLH transcription factor): score 0.50; CTD; 1 papers
- PMS2 (PMS1 homolog 2, mismatch repair system component): score 0.42; CGI; 0 papers
- ATOH1 (atonal bHLH transcription factor 1): score 0.40; CTD; 1 papers
- MYC (MYC proto-oncogene, bHLH transcription factor): score 0.40; CTD; 1 papers
- OTX2 (orthodenticle homeobox 2): score 0.40; CTD; 1 papers
- PIK3CG (phosphatidylinositol-4,5-bisphosphate 3-kinase catalytic subunit gamma): score 0.40; CTD; 1 papers
- STAT3 (signal transducer and activator of transcription 3): score 0.40; CTD; 1 papers
- PALB2 (partner and localizer of BRCA2): score 0.40; CGI; 0 papers
- HIC1 (HIC ZBTB transcriptional repressor 1): score 0.39; CTD; 1 papers
- CDK6 (cyclin dependent kinase 6): score 0.38; CTD; 2 papers
- ERBB2 (erb-b2 receptor tyrosine kinase 2): score 0.37; CTD; 1 papers
- RASSF1 (Ras association domain family member 1): score 0.37; CTD; 1 papers
- PDGFRA (platelet derived growth factor receptor alpha): score 0.36; CTD; 1 papers
- ESR2 (estrogen receptor 2): score 0.35; CTD; 1 papers
- DNMT1 (DNA methyltransferase 1): score 0.34; CTD; 1 papers
- AXIN1 (axin 1): score 0.34; CGI; 0 papers
- BRD4 (bromodomain containing 4): score 0.34; CTD; 1 papers
- PRAME (PRAME nuclear receptor transcriptional regulator): score 0.33; CTD; 1 papers
- S100A4 (S100 calcium binding protein A4): score 0.32; CTD; 1 papers
- KDM6A (lysine demethylase 6A): score 0.32; CGI; 0 papers
- MYCL (MYCL proto-oncogene, bHLH transcription factor): score 0.31; CTD; 1 papers
- S100A6 (S100 calcium binding protein A6): score 0.31; CTD; 1 papers
- S100A10 (S100 calcium binding protein A10): score 0.31; CTD; 1 papers
- SCG5 (secretogranin V): score 0.31; CTD; 1 papers
- VAV1 (vav guanine nucleotide exchange factor 1): score 0.31; CTD; 1 papers
- STRADA (STE20 related adaptor alpha): score 0.31; CTD; 1 papers
- CCNE1 (cyclin E1): score 0.30; CTD; 1 papers
- FLI1 (Fli-1 proto-oncogene, ETS transcription factor): score 0.30; CTD; 1 papers
- MPL (MPL proto-oncogene, thrombopoietin receptor): score 0.30; CTD; 1 papers
- BRD2 (bromodomain containing 2): score 0.30; CTD; 1 papers
- SKP2 (S-phase kinase associated protein 2): score 0.30; CTD; 1 papers
- KAT6A (lysine acetyltransferase 6A): score 0.30; CTD; 1 papers
- BRD3 (bromodomain containing 3): score 0.30; CTD; 1 papers
- IRS2 (insulin receptor substrate 2): score 0.30; CTD; 1 papers
- SCML2 (Scm polycomb group protein like 2): score 0.30; CTD; 1 papers
- KDM4B (lysine demethylase 4B): score 0.30; CTD; 1 papers
- KDM4C (lysine demethylase 4C): score 0.30; CTD; 1 papers
- EHMT1 (euchromatic histone lysine methyltransferase 1): score 0.30; CTD; 1 papers
- L3MBTL2 (L3MBTL histone methyl-lysine binding protein 2): score 0.30; CTD; 1 papers
- L3MBTL3 (L3MBTL histone methyl-lysine binding protein 3): score 0.30; CTD; 1 papers
- SMYD4 (SET and MYND domain containing 4): score 0.30; CTD; 1 papers

Disease: Medulloblastoma
UMLS: C0025149
